Relations of Homo sapiens BMP8A in curated interaction databases, through Pathway Commons

BMP8A interacts with BRINP1 (BioGRID) [PMID 33961781]; C1QB (BioGRID) [PMID 33961781]; CANX (BioGRID) [PMID 35271311]; CFC1 (BioGRID) [PMID 33961781]; DDX39A (BioGRID) [PMID 32393512]; GGH (BioGRID) [PMID 33961781]; GPIHBP1 (BioGRID) [PMID 33961781]; LY86 (BioGRID) [PMID 33961781]; LYZL1 (BioGRID) [PMID 33961781]; NXPH3 (BioGRID) [PMID 33961781]; PDGFRA (BioGRID) [PMID 33961781]; PI15 (BioGRID) [PMID 33961781]; PRG2 (BioGRID) [PMID 33961781]; SDF2L1 (BioGRID) [PMID 33961781]; SLURP1 (BioGRID) [PMID 33961781]; TAFAZZIN (BioGRID) [PMID 33961781]; TMEM87A (BioGRID) [PMID 33961781]; TRGV3 (BioGRID) [PMID 33961781].